learning
Gallus gallus, Gene Ontology annotations

Any process in an organism in which a relatively long-lasting adaptive behavioral change occurs as the result of experience.

Identifier: GO:0007612
Parent terms: is a learning or memory
Child terms with annotated genes: associative learning (18); motor learning (1); observational learning (3)
Aspect: biological process
Evidence codes: IBA biological aspect of ancestor; IEA electronic annotation; ISA sequence alignment; ISS sequence or structural similarity

Genes annotated directly (5):
- CNTNAP2 (contactin associated protein 2): involved in, IBA; IEA
- NRXN1 (neurexin 1): involved in, IBA
- NRXN3 (neurexin 3): involved in, IBA
- NTRK2 (neurotrophic receptor tyrosine kinase 2): involved in, IEA; ISS
- PTN (pleiotrophin): involved in, ISA PMID:19526365

Genes annotated directly: involved in, IEA (14):
APP, ATAD1, ATXN1, ATXN1L, CHRNB2, COX16, FGF13, GHSR, RELN, SHANK2, SLC8A2, STRA6, SYNJ1, SYT11

Further genes annotated to more specific terms (17):
SYNPO RAPGEF3 FOXB1 CHRD MAP1A DEAF1 PLN SHANK3 EN1 HTT NETO1 LGMN NOG GUCY2D DRD2 SLC1A1 ADCY3
